# Superinfection

Organism: Mus musculus
Source: Rat Genome Database disease ontology annotations
Evidence codes: IDA direct assay

A frequent complication of drug therapy for microbial infection. It may result from opportunistic colonization following immunosuppression by the primary pathogen and can be influenced by the time interval between infections, microbial physiology, or host resistance. Experimental challenge and in vitro models are sometimes used in virulence and infectivity studies.

Genes annotated directly (1):
- Il33 (interleukin 33): IDA PMID:28401938

Identifier: DOID:9004036
Synonyms: Microbial Superinvasion; Microbial Superinvasions; Superinfections
Parent terms: is a Opportunistic Infections
